Organism: Homo sapiens
Source: Enrichr library PFOCR Pathways 2023
Set type: genes read from a pathway figure of a published paper
Resource: https://pfocr.wikipathways.org/

Genes (11):
- TRAF4 (TNF receptor associated factor 4)
- FADD (Fas associated via death domain)
- STAT3 (signal transducer and activator of transcription 3)
- BAX (BCL2 associated X, apoptosis regulator)
- FAS (Fas cell surface death receptor)
- BAD (BCL2 associated agonist of cell death)
- NOP53 (NOP53 ribosome biogenesis factor)
- EBI3 (Epstein-Barr virus induced 3)
- TYK2 (tyrosine kinase 2)
- BCL2 (BCL2 apoptosis regulator)
- FOXO1 (forkhead box O1)

Set: PMC7157668 F1
Study: PMC7157668
